Organism: Homo sapiens
Source: GeneSigDB
Tissue: Breast
Study organism: Human
Platform: Illumina HumanWG 6 V2
Source paper: PMID 19838208, TableS21

Genes (166):
ABCA3, ABCC3, ABLIM2, ACSS1, ACTA2, ADH1A, AKR1C3, ALDH3A1, ANKRD20A11P, AOPEP, AQP3, ARHGDIB, ARID5B, ASPM, ATP10B, ATP6V1B1, AURKB, AZGP1, C1orf116, CA12, CAMK2B, CAMK2N1, CAT, CCDC69, CCL2,
CCNA2, CCNB1, CCNB2, CD36, CDC42EP2, CDCA5, CDCA7, CDH13, CDT1, CENPF, CES2, CFI, CLDN1, CNN3, CNTNAP1, CPVL, CRAT, CRYAB, CXADR, CXCR4, CYP1B1, CYP4F12, CYP4F3, DDAH1, DENND2D,
DOCK10, DTL, DUSP23, E2F2, EEF1A2, ELAVL2, ELF3, EMP3, EPHA2, ETV5, EXO1, FAP, FARP1, FGFBP1, FLRT3, FOXQ1, FRMPD1, FUCA1, FUT3, GALNT3, GLDC, GPNMB, GPT, GSTA4, HACD4,
HMMR, HRK, HSPB1, HSPB3, ICA1, ID1, ID2, ID3, IFITM1, IFITM3, IGFBP5, IMPA2, IQGAP3, IRAK2, ISL1, ITGA10, ITGB2, KIF2C, KLK7, KRT10, KRT13, KRT7, LAPTM5, LCN2, LDLR,
LFNG, LIN7B, LRG1, LY6E, MCM5, MCM7, MGP, MMP28, MT1G, MT2A, MYO5C, NUSAP1, PAK3, PCSK1N, PDK4, PHF19, PHGDH, PIR, PKP2, PLA2G4F, PLEK2, PMP22, PRC1, PRKD1, PSCA,
RAD51AP1, RAPGEF3, RARRES1, RERG, RHOBTB3, RIN1, SERPINA5, SERPINB1, SERPINF2, SIGIRR, SLC25A51, SLC6A14, SLCO2A1, SPRED1, SPRY1, ST3GAL5, ST6GALNAC2, STC1, STMN3, TACC2, TCEAL3, TESK1, THBS1, TLL1, TMEM125,
TNFSF12, TNNI2, TOP2A, TROAP, TSPAN1, TUBB3, TUBG2, TUFT1, TUT7, UBAP1, UBE2C, UGT1A6, UHRF1, ZBTB5, ZNF488, ZNF600

Signature: Breast_Mira09_356genes
Supplementary Table 2: Affymetrix probe sets corresponding to the GAB2-signature and their Pearson correlation with sensitivity (GI-50) to Resveratrol  Piceatannol and SD-1029 in the NCI-60 cell line panel.
